Organism: Saccharomyces cerevisiae S288C
Source: Gene Ontology annotations
Aspect: molecular function
Evidence codes: IDA direct assay

Genes annotated directly (1):
- POA1 (ADP-ribose 1''-phosphate phosphatase): enables, IDA PMID:15902274

GO term: ADP-D-ribose binding
Binding to ADP-D-ribose, an ADP-aldose having ribose as the aldose fragment.
Identifier: GO:0072570
Parent terms: is a anion binding; is a carbohydrate derivative binding; is a nucleoside phosphate binding; is a heterocyclic compound binding
